Gene list: Forkhead-associated (FHA) domain
Species: Saccharomyces cerevisiae
Database: YeastEnrichr library InterPro Domains 2019
Set type: genes whose proteins contain a domain or belong to a family

Genes (14):
- DMA1 (ubiquitin-conjugating protein DMA1)
- DMA2 (ubiquitin-conjugating protein DMA2)
- DUN1 (serine/threonine protein kinase DUN1)
- FAR10 (Far10p)
- FHL1 (Fhl1p)
- FKH1 (forkhead family transcription factor FKH1)
- FKH2 (forkhead family transcription factor FKH2)
- MEK1 (serine/threonine protein kinase MEK1)
- PLM2 (Plm2p)
- PML1 (Pml1p)
- RAD53 (serine/threonine/tyrosine protein kinase RAD53)
- TOS4 (Tos4p)
- VPS64 (Vps64p)
- XRS2 (Xrs2p)
